# negative regulation of extrinsic apoptotic signaling pathway in absence of ligand (GO:2001240)

Organism: Homo sapiens
Source: miEAA, GO Annotations indirect mature

microRNAs (596):
hsa-let-7a-2-3p, hsa-let-7a-5p, hsa-let-7b-5p, hsa-let-7c-5p, hsa-let-7g-3p, hsa-let-7g-5p, hsa-miR-1-3p, hsa-miR-100-5p, hsa-miR-101-3p, hsa-miR-103a-3p, hsa-miR-105-5p, hsa-miR-106a-5p, hsa-miR-106b-5p, hsa-miR-10a-5p, hsa-miR-10b-5p, hsa-miR-1182, hsa-miR-1207-5p, hsa-miR-122-5p, hsa-miR-1225-3p, hsa-miR-1226-3p, hsa-miR-1233-5p, hsa-miR-1238-3p, hsa-miR-124-3p, hsa-miR-1249-5p, hsa-miR-1251-5p,
hsa-miR-1255a, hsa-miR-1255b-5p, hsa-miR-125a-5p, hsa-miR-125b-5p, hsa-miR-126-3p, hsa-miR-1262, hsa-miR-1264, hsa-miR-1265, hsa-miR-1266-5p, hsa-miR-1271-3p, hsa-miR-1273h-5p, hsa-miR-1276, hsa-miR-128-3p, hsa-miR-1284, hsa-miR-1287-3p, hsa-miR-1289, hsa-miR-129-5p, hsa-miR-1292-5p, hsa-miR-1295b-5p, hsa-miR-1296-5p, hsa-miR-130a-3p, hsa-miR-130b-5p, hsa-miR-132-3p, hsa-miR-1321, hsa-miR-133a-3p,
hsa-miR-133a-5p, hsa-miR-133b, hsa-miR-135a-5p, hsa-miR-136-5p, hsa-miR-138-5p, hsa-miR-139-5p, hsa-miR-140-3p, hsa-miR-141-3p, hsa-miR-142-3p, hsa-miR-143-3p, hsa-miR-144-3p, hsa-miR-1468-3p, hsa-miR-1469, hsa-miR-146a-5p, hsa-miR-146b-5p, hsa-miR-148a-3p, hsa-miR-148b-3p, hsa-miR-148b-5p, hsa-miR-149-3p, hsa-miR-149-5p, hsa-miR-151a-3p, hsa-miR-153-3p, hsa-miR-155-5p, hsa-miR-15a-3p, hsa-miR-15a-5p,
hsa-miR-15b-5p, hsa-miR-16-1-3p, hsa-miR-16-5p, hsa-miR-17-5p, hsa-miR-181a-5p, hsa-miR-181b-5p, hsa-miR-181c-5p, hsa-miR-181d-5p, hsa-miR-182-5p, hsa-miR-1827, hsa-miR-183-5p, hsa-miR-184, hsa-miR-185-3p, hsa-miR-185-5p, hsa-miR-186-5p, hsa-miR-187-3p, hsa-miR-188-5p, hsa-miR-18a-3p, hsa-miR-18a-5p, hsa-miR-1909-3p, hsa-miR-190a-3p, hsa-miR-190b-5p, hsa-miR-191-5p, hsa-miR-1910-3p, hsa-miR-1912-3p,
hsa-miR-1913, hsa-miR-1915-3p, hsa-miR-1915-5p, hsa-miR-192-3p, hsa-miR-192-5p, hsa-miR-193a-3p, hsa-miR-193b-3p, hsa-miR-195-5p, hsa-miR-196b-5p, hsa-miR-197-3p, hsa-miR-197-5p, hsa-miR-1972, hsa-miR-1976, hsa-miR-198, hsa-miR-199a-3p, hsa-miR-19a-3p, hsa-miR-19b-3p, hsa-miR-200a-3p, hsa-miR-200b-3p, hsa-miR-200c-3p, hsa-miR-203a-3p, hsa-miR-204-5p, hsa-miR-205-5p, hsa-miR-2054, hsa-miR-206,
hsa-miR-20a-5p, hsa-miR-20b-5p, hsa-miR-21-5p, hsa-miR-211-3p, hsa-miR-211-5p, hsa-miR-2110, hsa-miR-2116-5p, hsa-miR-212-3p, hsa-miR-214-3p, hsa-miR-214-5p, hsa-miR-215-5p, hsa-miR-218-5p, hsa-miR-22-3p, hsa-miR-22-5p, hsa-miR-221-3p, hsa-miR-221-5p, hsa-miR-223-5p, hsa-miR-224-5p, hsa-miR-23b-3p, hsa-miR-24-2-5p, hsa-miR-24-3p, hsa-miR-2467-3p, hsa-miR-25-3p, hsa-miR-26a-1-3p, hsa-miR-26a-5p,
hsa-miR-26b-5p, hsa-miR-27a-5p, hsa-miR-27b-3p, hsa-miR-296-3p, hsa-miR-298, hsa-miR-29a-3p, hsa-miR-29b-3p, hsa-miR-29c-3p, hsa-miR-302a-3p, hsa-miR-302b-3p, hsa-miR-302b-5p, hsa-miR-302c-3p, hsa-miR-302d-3p, hsa-miR-302d-5p, hsa-miR-3064-5p, hsa-miR-30a-5p, hsa-miR-30b-3p, hsa-miR-30b-5p, hsa-miR-30c-5p, hsa-miR-30d-5p, hsa-miR-30e-5p, hsa-miR-3120-3p, hsa-miR-3124-3p, hsa-miR-3127-5p, hsa-miR-3129-3p,
hsa-miR-3132, hsa-miR-3150a-3p, hsa-miR-3150b-3p, hsa-miR-3153, hsa-miR-3154, hsa-miR-3160-3p, hsa-miR-3161, hsa-miR-3163, hsa-miR-3165, hsa-miR-3179, hsa-miR-3184-3p, hsa-miR-3190-5p, hsa-miR-3191-5p, hsa-miR-32-5p, hsa-miR-320a-3p, hsa-miR-320b, hsa-miR-320c, hsa-miR-320d, hsa-miR-324-3p, hsa-miR-324-5p, hsa-miR-325, hsa-miR-326, hsa-miR-328-3p, hsa-miR-329-3p, hsa-miR-330-3p,
hsa-miR-330-5p, hsa-miR-331-3p, hsa-miR-335-5p, hsa-miR-339-3p, hsa-miR-339-5p, hsa-miR-33a-3p, hsa-miR-33b-5p, hsa-miR-340-5p, hsa-miR-346, hsa-miR-34a-3p, hsa-miR-34a-5p, hsa-miR-34b-3p, hsa-miR-34b-5p, hsa-miR-34c-5p, hsa-miR-3605-5p, hsa-miR-361-3p, hsa-miR-361-5p, hsa-miR-3613-3p, hsa-miR-3619-3p, hsa-miR-362-3p, hsa-miR-3620-3p, hsa-miR-363-5p, hsa-miR-3652, hsa-miR-365a-3p, hsa-miR-365b-3p,
hsa-miR-3671, hsa-miR-3674, hsa-miR-3679-3p, hsa-miR-3680-3p, hsa-miR-3682-3p, hsa-miR-3688-5p, hsa-miR-3689a-3p, hsa-miR-3689b-3p, hsa-miR-3689c, hsa-miR-3689d, hsa-miR-369-3p, hsa-miR-3690, hsa-miR-371a-5p, hsa-miR-371b-5p, hsa-miR-372-5p, hsa-miR-373-5p, hsa-miR-374a-5p, hsa-miR-374b-5p, hsa-miR-375-3p, hsa-miR-376c-3p, hsa-miR-378a-3p, hsa-miR-378a-5p, hsa-miR-378b, hsa-miR-378c, hsa-miR-378d,
hsa-miR-378e, hsa-miR-378f, hsa-miR-378h, hsa-miR-378i, hsa-miR-382-3p, hsa-miR-3919, hsa-miR-3940-3p, hsa-miR-3941, hsa-miR-409-3p, hsa-miR-410-3p, hsa-miR-422a, hsa-miR-423-3p, hsa-miR-424-5p, hsa-miR-425-3p, hsa-miR-4255, hsa-miR-4257, hsa-miR-4262, hsa-miR-4266, hsa-miR-4269, hsa-miR-4270, hsa-miR-4271, hsa-miR-4279, hsa-miR-4282, hsa-miR-4287, hsa-miR-429,
hsa-miR-4292, hsa-miR-4293, hsa-miR-4304, hsa-miR-4307, hsa-miR-4308, hsa-miR-4313, hsa-miR-432-5p, hsa-miR-4323, hsa-miR-4424, hsa-miR-4429, hsa-miR-4430, hsa-miR-4435, hsa-miR-4436b-3p, hsa-miR-4441, hsa-miR-4451, hsa-miR-4452, hsa-miR-4467, hsa-miR-4468, hsa-miR-4474-5p, hsa-miR-448, hsa-miR-4496, hsa-miR-4499, hsa-miR-449a, hsa-miR-449b-3p, hsa-miR-449b-5p,
hsa-miR-4505, hsa-miR-450a-2-3p, hsa-miR-450b-5p, hsa-miR-4510, hsa-miR-451a, hsa-miR-452-5p, hsa-miR-455-3p, hsa-miR-4632-5p, hsa-miR-4638-3p, hsa-miR-4646-5p, hsa-miR-4650-5p, hsa-miR-4651, hsa-miR-466, hsa-miR-4666a-5p, hsa-miR-4667-5p, hsa-miR-4672, hsa-miR-4676-5p, hsa-miR-4682, hsa-miR-4685-3p, hsa-miR-4685-5p, hsa-miR-4689, hsa-miR-4691-3p, hsa-miR-4691-5p, hsa-miR-4695-5p, hsa-miR-4700-5p,
hsa-miR-4701-3p, hsa-miR-4709-3p, hsa-miR-4709-5p, hsa-miR-4710, hsa-miR-4711-5p, hsa-miR-4712-3p, hsa-miR-4722-3p, hsa-miR-4724-5p, hsa-miR-4725-3p, hsa-miR-4728-5p, hsa-miR-4729, hsa-miR-4733-3p, hsa-miR-4736, hsa-miR-4739, hsa-miR-4742-3p, hsa-miR-4749-3p, hsa-miR-4756-5p, hsa-miR-4757-3p, hsa-miR-4758-3p, hsa-miR-4763-3p, hsa-miR-4764-5p, hsa-miR-4770, hsa-miR-4773, hsa-miR-4776-5p, hsa-miR-4779,
hsa-miR-4781-5p, hsa-miR-4784, hsa-miR-4789-3p, hsa-miR-4803, hsa-miR-4804-5p, hsa-miR-483-3p, hsa-miR-484, hsa-miR-489-3p, hsa-miR-491-5p, hsa-miR-494-3p, hsa-miR-495-3p, hsa-miR-496, hsa-miR-497-3p, hsa-miR-497-5p, hsa-miR-498-5p, hsa-miR-499b-5p, hsa-miR-5000-5p, hsa-miR-5011-5p, hsa-miR-502-5p, hsa-miR-503-5p, hsa-miR-505-3p, hsa-miR-506-3p, hsa-miR-507, hsa-miR-512-5p, hsa-miR-518a-5p,
hsa-miR-518c-5p, hsa-miR-5193, hsa-miR-5197-3p, hsa-miR-519d-3p, hsa-miR-520a-5p, hsa-miR-520d-5p, hsa-miR-524-5p, hsa-miR-525-5p, hsa-miR-532-5p, hsa-miR-542-3p, hsa-miR-545-3p, hsa-miR-545-5p, hsa-miR-548ac, hsa-miR-548ae-3p, hsa-miR-548ah-3p, hsa-miR-548aj-3p, hsa-miR-548aj-5p, hsa-miR-548am-3p, hsa-miR-548an, hsa-miR-548aq-3p, hsa-miR-548au-3p, hsa-miR-548aw, hsa-miR-548bb-3p, hsa-miR-548c-3p, hsa-miR-548d-3p,
hsa-miR-548e-5p, hsa-miR-548f-5p, hsa-miR-548g-5p, hsa-miR-548h-3p, hsa-miR-548j-3p, hsa-miR-548p, hsa-miR-548x-3p, hsa-miR-548x-5p, hsa-miR-548z, hsa-miR-550a-3-5p, hsa-miR-550a-5p, hsa-miR-557, hsa-miR-5582-3p, hsa-miR-5582-5p, hsa-miR-5583-5p, hsa-miR-5586-3p, hsa-miR-5588-3p, hsa-miR-562, hsa-miR-5680, hsa-miR-5682, hsa-miR-5684, hsa-miR-5688, hsa-miR-5692b, hsa-miR-5692c, hsa-miR-5696,
hsa-miR-570-3p, hsa-miR-5701, hsa-miR-575, hsa-miR-5787, hsa-miR-579-3p, hsa-miR-582-5p, hsa-miR-587, hsa-miR-595, hsa-miR-596, hsa-miR-603, hsa-miR-6073, hsa-miR-6077, hsa-miR-608, hsa-miR-6081, hsa-miR-6088, hsa-miR-6127, hsa-miR-6129, hsa-miR-6130, hsa-miR-6133, hsa-miR-615-3p, hsa-miR-616-5p, hsa-miR-622, hsa-miR-625-3p, hsa-miR-627-5p, hsa-miR-628-3p,
hsa-miR-630, hsa-miR-637, hsa-miR-6499-3p, hsa-miR-6503-3p, hsa-miR-6507-3p, hsa-miR-6508-5p, hsa-miR-6511a-5p, hsa-miR-6514-3p, hsa-miR-652-3p, hsa-miR-654-3p, hsa-miR-660-3p, hsa-miR-661, hsa-miR-664a-3p, hsa-miR-664b-3p, hsa-miR-670-3p, hsa-miR-6715b-5p, hsa-miR-6721-5p, hsa-miR-6722-3p, hsa-miR-6727-3p, hsa-miR-6732-5p, hsa-miR-6733-5p, hsa-miR-6735-3p, hsa-miR-6735-5p, hsa-miR-6736-5p, hsa-miR-6739-5p,
hsa-miR-6740-3p, hsa-miR-6745, hsa-miR-6747-3p, hsa-miR-6748-5p, hsa-miR-6749-3p, hsa-miR-6750-5p, hsa-miR-6751-5p, hsa-miR-6752-5p, hsa-miR-6753-5p, hsa-miR-6754-5p, hsa-miR-6755-5p, hsa-miR-6756-5p, hsa-miR-6757-5p, hsa-miR-6758-5p, hsa-miR-6760-3p, hsa-miR-6763-5p, hsa-miR-6764-3p, hsa-miR-6766-5p, hsa-miR-6768-5p, hsa-miR-6769a-5p, hsa-miR-6769b-5p, hsa-miR-6770-3p, hsa-miR-6770-5p, hsa-miR-6771-3p, hsa-miR-6776-3p,
hsa-miR-6778-3p, hsa-miR-6778-5p, hsa-miR-6779-5p, hsa-miR-6780a-5p, hsa-miR-6780b-5p, hsa-miR-6783-5p, hsa-miR-6785-5p, hsa-miR-6788-3p, hsa-miR-6791-3p, hsa-miR-6791-5p, hsa-miR-6792-3p, hsa-miR-6794-3p, hsa-miR-6797-5p, hsa-miR-6799-5p, hsa-miR-6803-5p, hsa-miR-6810-5p, hsa-miR-6811-3p, hsa-miR-6815-5p, hsa-miR-6817-3p, hsa-miR-6822-5p, hsa-miR-6824-3p, hsa-miR-6825-5p, hsa-miR-6829-3p, hsa-miR-6832-3p, hsa-miR-6835-5p,
hsa-miR-6836-3p, hsa-miR-6837-5p, hsa-miR-6838-3p, hsa-miR-6838-5p, hsa-miR-6841-3p, hsa-miR-6842-3p, hsa-miR-6842-5p, hsa-miR-6845-3p, hsa-miR-6849-3p, hsa-miR-6851-5p, hsa-miR-6856-5p, hsa-miR-6857-5p, hsa-miR-6858-3p, hsa-miR-6858-5p, hsa-miR-6865-5p, hsa-miR-6866-3p, hsa-miR-6871-3p, hsa-miR-6873-3p, hsa-miR-6873-5p, hsa-miR-6879-5p, hsa-miR-6880-5p, hsa-miR-6883-5p, hsa-miR-6894-5p, hsa-miR-6895-3p, hsa-miR-7-1-3p,
hsa-miR-7-2-3p, hsa-miR-7-5p, hsa-miR-708-5p, hsa-miR-7106-5p, hsa-miR-7110-3p, hsa-miR-7110-5p, hsa-miR-7112-3p, hsa-miR-7150, hsa-miR-7152-3p, hsa-miR-7153-3p, hsa-miR-7155-5p, hsa-miR-7159-3p, hsa-miR-744-5p, hsa-miR-761, hsa-miR-765, hsa-miR-767-5p, hsa-miR-7702, hsa-miR-7843-5p, hsa-miR-7854-3p, hsa-miR-7977, hsa-miR-8064, hsa-miR-8065, hsa-miR-8066, hsa-miR-8067, hsa-miR-8071,
hsa-miR-8073, hsa-miR-8080, hsa-miR-8081, hsa-miR-8084, hsa-miR-8089, hsa-miR-8485, hsa-miR-876-3p, hsa-miR-877-3p, hsa-miR-887-3p, hsa-miR-892b, hsa-miR-9-5p, hsa-miR-922, hsa-miR-92a-1-5p, hsa-miR-92a-3p, hsa-miR-92b-3p, hsa-miR-93-5p, hsa-miR-937-5p, hsa-miR-940, hsa-miR-96-5p, hsa-miR-98-5p, hsa-miR-99a-5p
